# Dorsal peduncular area, layer 2/3

Organism: Mus musculus (genes given as human orthologs)
Source: Harmonizome dataset Allen Brain Atlas Adult Mouse Brain Tissue Gene Expression Profiles
Set type: tissue
Association: gene-tissue associations by differential expression of gene across tissues
Measurement: gene expression by in situ hybridization

High expression (780):
MATCAP1, TMEM87A, VPS29, VCL, WDR47, FSCN2, TMEM69, GOLGA4, LYZL1, CBL, S100G, PPARA, VPS35, FIGLA, SIRPB1, FBXO48, SH2D6, CCN3, HOXA6, PCSK5, CTTNBP2NL, HOXC9, TAF6L, DDOST, RAPSN,
GDF15, FAM3C, MAP2K2, LRCH4, CHAC2, GAL3ST2, GJB4, USP51, KCNK9, PKP4, NDST3, DKK4, PRSS12, ENTPD8, CDH16, FCER1G, TMEM94, POLR1H, CDKN2A, CDH13, A3GALT2, MCTP1, IGSF1, METAP1, SLC45A2,
MED9, UBN1, GBGT1, COX15, BBS1, PIERCE1, GADD45G, ERI1, NXPE4, IGSF21, RDH12, RAB44, C9orf43, CLDN19, C8orf58, SCHIP1, STRA13, CCDC185, RNF183, MYOT, SYT17, WDR25, AP1M2, CAMP, SRSF9,
SNW1, CASP16P, SLC60A1, PROM1, DDR2, GDPD4, B3GNT3, CATSPERD, GTPBP2, CCL5, OR52B2, TCAF1, ETFBKMT, SOX17, CST6, STON2, CYCS, FCN1, KANK1, PTPN1, PDGFC, DLX4, ATXN3, ZFR, LIPH,
AMBP, DHRS9, PLPP7, BMP3, PTPRS, INTS15, ARL14, DCUN1D3, SERPINA5, TNN, SWI5, AZIN1, NUP210L, MESP1, SLC7A7, KLHL27, MMP21, TSLP, TATDN3, VAMP2, SPACA1, ADAM33, DEDD, KCND1, TDRD6,
ZNF14, ZBED5, LIPF, BCORL1, GUCY1B1, ALDH3A1, ADAMTS13, NCCRP1, FOXM1, PEX26, MMP7, BTRC, GRIA3, MAS1, LIPT1, SLCO1A2, LYPLAL1, ARPC3, LARGE2, CNTN1, PPP1R35, MED13L, SYT5, S100A8, IPO5,
CS, STMND1, IFNGR2, SLC30A10, TCEANC, SERPINA12, CACNA2D1, ABI1, NFIB, CORT, BMP2K, GUF1, SLC9B1, CENPO, ZNF407, NUBPL, KRT15, ENDOG, TRIM6, UBQLN3, OR7C1, CDH17, ATP6V0C, CCNYL1, SHISA5,
IL5, CCDC122, TFPI2, DMXL2, ACOT4, OR1Q1, RIMS4, FZD10, KANSL1L, INHBC, OXTR, GCAT, LDLRAD3, IFT52, CD274, SYDE2, NDNF, PGGHG, ANGPTL4, CLEC1A, B3GAT1, OR10W1, RASL12, IMP4, PNPLA5,
ACOT1, LRRC25, KCNG2, BRINP3, DPP4, ANKRD45, ZNF729, GNPDA2, WNT7B, MATN2, GATC, TECPR2, LTBP1, PSMA8, C5orf63, MTFP1, KCNIP3, OSBPL11, LOC100505767, VAMP5, RBM45, TBX2, NASP, TAAR6, GPRC5A,
ISG20L2, OR10A2, HSBP1, HTR7, SLC38A5, UBE2K, FRY, PRR15L, VAC14, RAB39B, HMOX1, FOXRED2, OC90, TCF15, AQP8, PON3, PPFIBP1, MBTPS2, SLC22A16, ATP6V0D1, PRDX2, NIPAL3, EMC2, CLHC1, SPATA25,
CD68, LDLRAD4, BACE2, RANBP17, FOSL2, PCNX2, TMEM63C, CABIN1, NINJ2, C5orf34, CXADR, CXCL12, DUOX1, OR13J1, FTMT, ORMDL2, H3C15, RHOH, FAM227B, ZBTB33, TOMM40, OR6B1, PNLIPRP1, MGAT4C, ADGRB1,
PRF1, TFF3, PHF13, NLGN1, MOV10L1, ASCC3, TTC38, NSUN3, SERPINI1, TEDC1, GPR65, TBC1D8B, DNAJB9, MARCHF11, DUT, RALA, TAS1R2, SNX10, TMEM121, GOLM2, COPZ1, ELP4, WDR17, RAB22A, SH3BGRL3,
L3HYPDH, CHMP6, IQCH, SLC35D2, SELENOV, DIO3, RPL7L1, STXBP2, ZFAND5, FAM234B, SOX11, WNT5B, ROGDI, NECTIN1, CTH, HSP90AB1, ME3, PIWIL2, SEMA3A, KIAA0040, SAG, TPRG1, MYO3A, GZMA, RBIS,
MYCBP, BAIAP2L2, TM4SF20, SEC61A2, UNC93A, NELL2, TMEM40, ZNF174, KRT1, NGF, HOXB4, C1QTNF3, SLC66A1, COG3, OR1L8, SLC40A1, ABR, COX7A1, GINS1, CHST9, METTL9, ORMDL1, HES1, YDJC, CYB561D1,
LRRC38, BAK1, GABRR1, TAFA4, CSGALNACT1, FBXO47, ATP6V0B, PNMA2, CPSF4L, KIF20A, PUM1, ELP5, SYNGAP1, TESPA1, ARPC1A, LOC730159, NPC1L1, ARL13A, C1QTNF4, CDKN3, NIPSNAP2, ZCRB1, ARHGEF28, TXNDC17, OPCML,
THRA, CIDEA, NAA40, IL11RA, CLEC4A, TAS2R42, CHUK, RAPGEF5, MARS2, MPDZ, BRPF3, TBK1, TMEM240, GRK3, ISM1, ABHD12, TNR, WDR37, TFAP2E, OR51F2, GK2, TNIK, CCND2, TMEM175, RHOT2,
SNCA, MKRN2OS, PTPRT, CACNG8, IPO11, ASB12, AGBL3, DECR1, OR10S1, PALMD, ZNF182, ARHGAP32, MAN1C1, CCDC27, ACSL4, CRYGD, MAN2B1, CDH10, TAFA2, GNAI1, CAMK1, ING5, ABI2, AIPL1, KCNB2,
S100A4, TFR2, JPT1, AMPD1, GPRC6A, HELT, OR14J1, PEMT, YAP1, PLEKHA2, SH2D5, CRABP1, PAPSS1, BCL2A1, TMPRSS15, FAM117B, CDKL3, CHN1, ZNF839, PPP1R3B, XKR4, NMT1, MARCHF1, MYO15A, LDHA,
LRP5, PPM1E, PTP4A3, PCDHGB1, CREG2, EHF, FIS1, TRMT10C, CALHM4, KCNG1, NAGK, TPR, ARHGAP42, CEACAM19, IQCK, PREX1, TEX264, SLC11A1, DUSP2, RAP2A, PDLIM1, SEMA4B, SLITRK4, CLOCK, COX19,
SCAMP5, NYAP1, CRY1, OR1I1, MTMR6, FBLN2, KIFAP3, KIF2A, MAB21L3, FOXJ2, SPEG, WHR1, UBR3, TEKT3, TREM1, BRME1, C8orf34, RBM22, HAT1, CD177, PRKCE, HOOK1, INTS10, SCN2A, CCNY,
SYN2, TCHHL1, GSTM1, GLB1L3, TAS2R31, ZNF420, PCDHB5, SMOC2, MYH10, TMEM245, GRB2, CASP4, SLC67A2, CEP89, B3GALT2, GABPA, SEC61B, LANCL2, SLC25A16, HSPA1L, COPS7A, CCL1, NAGS, PM20D2, PMM1,
TBC1D14, TMEM181, UTS2B, BMP2, CRMP1, KLHL32, SLC35F5, OR2T6, NUP188, HNRNPAB, NHP2, SF3B1, SLC44A5, TMEM217, SLA, CACNA1E, EIF2S1, SETDB1, SNTA1, BLTP3B, PPP1R3F, GAREM1, YY1, TCP1, SLC35F1,
TMEM200A, GPAT3, IFIT1, CCDC32, ZNHIT2, SLC41A1, PPIL1, FBXL19, JADE2, KCTD13, EVC, PRP4K, GPR141, PDE1A, PSMC2, AANAT, GALNT14, INTS2, USP37, KCNG3, EPHA7, CFAP90, HAO2, TYW5, CRYL1,
GNG4, CCK, ARRDC5, NEUROG2, ARF1, C11orf96, CHST6, KLHL34, CSMD1, SLC6A7, CCDC157, OR2AG1, FTSJ3, RASGEF1A, RAD50, CXXC1, OSR2, ANKS3, BRAP, NHLRC2, TP53I13, NAA25, TOR2A, IL5RA, CRK,
PAOX, ATP5PD, MAPK1, APBB3, BRK1, DXO, CRYM, YPEL1, TMED7, CATSPERB, SMPD4, WNT3, DSCAML1, PIK3C2A, HERC4, SUB1, ARHGAP17, NEDD1, CHST1, CCDC175, UXT, ARL15, PLEKHM3, CIMAP1C, NEK7,
DGKZ, GTF2H3, PRDM4, UBA7, PTX4, SLC35A3, BICDL2, KCNT2, KRT75, CCNJ, SEPHS1, HIVEP3, SNAPC2, OR4K1, SLC25A21, CNIH2, SOX5, PGAM5, HSPA4, GPR176, VAMP4, ZFP2, NDST4, ANKRD33B, NTPCR,
ITGBL1, IDS, ETS2, KNOP1, DECR2, ADGRL1, RBM7, MRPL16, KLHL3, DENND1A, INAVA, ASB10, AP3M2, LACTB2, MED11, NT5DC2, ATL1, OCEL1, RPRD1A, CLEC12B, CHRM1, STMN1, NSG2, GPM6A, PTGS1,
TM2D2, CD19, TEX22, PPP3CB, BLVRB, SRARP, RAB11FIP2, ZNF786, SV2B, CAPZB, NCKAP1L, CSNK2A1, SCP2D1, CRKL, GPRIN1, MORN4, FAM135B, FAM47A, SLC25A14, CLEC7A, OGA, METTL1, ADNP, HSPBP1, GPATCH1,
SPATA33, CAP2, CD180, HLA-A, ARFIP1, LAMC2, RTN3, IRAG2, GRID1, RTN4RL2, CDC42SE1, PFKP, CRLS1, ESYT2, GUCY1A2, PPP1R2, CNRIP1, DYNLRB1, ZWILCH, HIVEP1, BRF2, ARMC8, CEP112, GDA, SLC1A4,
ANKRD17, DENND4A, WDCP, GLMN, TMEM126A, PKN1, TBPL1, DDX10, SKAP2, CFAP95, RASA2, WIF1, QRICH1, HARS2, OIP5, ENDOU, TRMT9B, EDN2, FAM120C, VPS26B, DYNLL1, ZNF518A, LBR, ZNF408, DNAH14,
RFTN1, ADRB1, PSME4, GPR35, LAS1L, ASF1B, GRPEL2, FHL2, CALCRL, FBXL7, MED10, PIN1, MAP3K2, UBE2E3, OR52L1, POLR2D, DDX3Y, DIO2, DUSP6, C6orf62, CDK13, LACC1, SUN3, PCDHGA11, UCHL3,
PUS3, LRIT1, BTG2, PTN, C4orf17

Low expression (796):
GCK, SCN9A, ACTL9, RSPO4, NFKBIB, MCC, TRIM29, CFAP276, CATSPER1, SSTR5, AEBP1, UBE2I, ADGRG3, TNNI2, SLC39A8, HES6, CITED1, IQUB, MLXIPL, DPY19L2, TMEM154, ADPGK, GPLD1, RECQL4, NCR1,
FZD9, SEPTIN6, NXN, CCDC68, NEXN, COL1A1, FBN2, CFAP57, ZNF358, GPAM, ARRDC2, GRK1, GGT1, PRKD1, CDKN2AIP, KANK2, LRRC75B, SCX, ZNHIT6, ADAP2, RBP1, LIPK, PI15, STAT1, EPHX3,
LSM6, AGMAT, GFRA4, MTUS1, SLC35G1, FMN1, TTC34, NUMA1, PROX2, MORN2, TIMM17B, ADAMTS14, FBXO2, EFCAB9, SOX21, PLEKHA8, GBP4, SFXN4, FANCD2OS, PHLDB1, FRRS1, F2R, FBN1, EPHB4, TMEM150B,
TSSK3, ELOVL1, DNAJC21, LAMB2, PPARG, NXT2, HPN, PLA2G10, C19orf18, ALS2CL, ST8SIA6, CTSC, SLCO4A1, YIPF6, PDCD1LG2, STARD9, ITGB4, ARRDC1, TIMP4, CYTL1, UBE2D2, OR52D1, RBPMS2, LRRC32, IL12RB1,
SPG7, FGF1, LAMP1, HTRA2, CBLN1, ACER2, ALKBH2, CROT, NHS, GREB1, WASHC4, EEF2KMT, RNASEH2C, GLDN, RHOD, SLC4A2, CAVIN1, BCL2L14, GUCA2A, MAP3K6, SPEF2, SLC35G2, KRT16, HELB, KPRP,
IL33, SMG9, SDR9C7, DNAJC3, HOXA9, PTPRCAP, SPINK5, AMPD2, AFP, SMO, CARD19, SLC19A1, OPLAH, HOXD9, CDYL, RHBDF2, ZFX, MS4A5, DDIAS, COPRS, RABEP2, SPIDR, CDKN2D, SHOC1, TKTL2,
FKBP7, TAT, HMG20B, ADIPOR2, CFAP251, RCAN3, STAP2, SDSL, KCNJ10, PRSS33, GBP7, PALM2AKAP2, NFKBIE, SLC22A8, JADE1, RNF170, NDUFV3, GPX6, SCGN, TMEM126B, CHRAC1, LAX1, UBN2, CAD, IP6K3,
EPHA8, GCA, DACH1, COX6B2, OLIG2, KATNIP, CSRP2, ZNF566, TRIM28, OTUD7B, AIRE, XPO4, PRR32, MTSS1, TIPARP, CA5B, CABLES1, KRT8, C1orf198, MMP8, ACE, BDKRB1, NKIRAS2, ITIH2, GML,
ADCY10, CDX4, IL6ST, SLC34A2, THBD, ALDOC, VSIG8, PHPT1, TNRC6A, MED31, GPR150, TNNI1, IL12RB2, RBMS3, KLB, FNTB, CIAO3, RGS10, NINL, TFB1M, SNRNP25, PRR15, ZCWPW2, GEMIN7, COL11A1,
TAF13, CDH22, FBXL9P, FNTA, ARHGAP9, TRAM1L1, MOS, OR13D1, CFAP119, PCOLCE2, CHST3, MBLAC2, ELOVL5, PNPLA7, MYO7A, MTUS2, USH1C, DDX60, UCP3, CLCN6, NPEPL1, RORA, LTBP3, GTF2A1L, HTR4,
PLA2G4B, NUDT12, PRRX1, G0S2, ORC3, RAD1, TMEM160, NKAPL, APAF1, TRIM16, CFL2, TMPRSS11A, PRODH2, OASL, ZBTB7C, HSPB8, TIE1, MRGPRF, BRAT1, IMPG1, EXOSC3, TXLNG, POMC, SINHCAF, PFAS,
SLC41A2, CD38, SLC25A45, ANKRD33, CCDC8, C2CD3, ASPG, LCAT, TSC22D1, IGFALS, TKFC, ZNF519, PRR5L, PLPP2, KXD1, AEN, DIO1, VAMP8, EDNRA, FAM89B, G3BP1, PRLR, HAPLN4, SLC6A9, ATP1B2,
EMB, SLC3A1, KIF13B, SYVN1, PTGIR, RHOG, ESPNL, POU2F1, EI24, DHRS3, UBAC1, PLEKHN1, RUNDC3B, MAP3K10, CSRP3, FSHB, NR1I3, PCDHB16, SPAG6, SLC7A10, BTD, MCM5, CAPN13, GOSR1, RBMS1,
WDR64, PRSS42P, ETFRF1, POGLUT1, PGF, CCDC63, OSBPL7, HCRTR1, FCGBP, NOL7, ACSBG1, MST1R, ELOVL2, ATP11C, PRICKLE3, DTX3L, COL15A1, DCPH1, TAS2R4, FASN, KRT31, SEC16B, PLEKHA4, ITGAE, ANK1,
EPHA1, PLTP, MPHOSPH6, HPS6, PSKH1, C2CD2, NSMAF, BMP15, PGBDF, SEPHS2, ROBO4, CCDC54, PGM3, YWHAZ, CLK3, WNT1, STEAP1, NRSN1, SOWAHD, WRN, GPATCH2, OTX2, PIGT, SLC2A5, TRMO,
UGP2, TRIM7, PPOX, PTGDS, TSFM, ITK, FSHR, NDUFB7, FGD3, ST6GALNAC1, BAZ2B, MSN, MARCHF8, CNKSR1, TAS1R1, ANXA10, CD81, TEAD1, GCKR, HDDC3, DLX5, WNT10B, ID1, CCR9, CLCA1,
SNX9, LRRC69, FAN1, ZNF606, PRX, PRSS36, HMX3, PRAM1, AP5Z1, ELOA, CEP162, PLK1, SPATC1, COXFA4L3, LHX4, CYP2R1, PHOX2B, RASSF8, LY6D, LAMA1, HOXC4, FLYWCH2, EDAR, TSC22D4, DSN1,
DRC9, RABL2A, DMC1, H1-2, IZUMO3, ATP7A, CFAP45, LGR4, COL22A1, DRAM2, SALL2, CCKAR, TSHZ1, P2RX7, DNAJC12, ZFP92, LRPPRC, AS3MT, STMN4, DCDC2, SLC35E3, GPR18, TMEM37, TATDN2, DPF2,
ZCCHC4, PGD, CRABP2, NHERF2, ALDH1A1, RRAS, IL1R1, DNAAF3, CELSR1, ERI2, OFD1, IDI1, MID1IP1, KIF9, NUDT17, MAB21L1, CBR3, HOATZ, SLC16A6, TNS2, IDO1, DLX3, PPCS, PLA2G2E, CCND3,
CSAD, WWTR1, RBM47, BLMH, GCNT3, SLC41A3, IFT122, EFEMP1, CIITA, LDLR, METTL15, EVA1B, S100A9, KCTD5, CD209, ISOC1, AXDND1, KRT27, TMC8, HABP4, CRYBB1, LYG1, ACSL3, FNBP1, IFTAP,
RCBTB1, C11orf97, CYP11A1, PARP4, HECA, SDR42E1, BHLHA9, FGD5, LOC100652824, NLRC3, RAF1, SMIM1, KIZ, CCR7, ADGRE5, IFNG, TCEAL9, TMEM208, CAV1, EIF1B, EIF2B3, TRIM72, STARD10, CCDC13, TAP1,
MPZ, C1R, MIEF2, LIPI, IGFBP7, EMILIN2, LHX9, VSIG10L, MAFG, ATG10, KIF26B, TEDC2, RGS16, NKRF, IL2RA, CPED1, AK8, TASL, SPEM1, ZFP37, FAM89A, KCNK5, FAM111A, IL9R, MTRR,
ACKR3, DYDC1, ANGPTL1, FBRS, GNAS, CNIH1, COX16, DVL3, SLAIN1, EIF2B1, CYP1A2, MED12, UTP11, CLEC4D, A4GNT, DAP, HES7, PRELP, ASPH, DIP2C, DCDC1, CCDC137, AGTR2, UNC119B, LPO,
UBE2R2, MRPS24, SRP19, NOP53, TAS2R39, ANKRD65, GBP6, NME8, BCL9L, PRSS41, ATP1B3, CISD3, LRRCC1, LRSAM1, EFEMP2, SLC16A4, PLSCR5, CFAP74, HMGCLL1, RSRC1, MYO6, FRMPD1, NAT8, CYP2F1, TTC9C,
AP4B1, BKGD, SIGMAR1, SOX10, RHOC, SNIP1, KAT2B, KBTBD11, MRPS11, CXCR6, RERE, CYREN, ASB2, MCM4, PADI2, CIMAP2, COMMD8, ACTR6, KAZALD1, GUCA1B, TRIM26, AP1S3, ARV1, FBXO5, UBE2L6,
HSPB7, KIRREL1, RIMS3, ADAD1, SLC25A33, ACTA1, KICS2, EPHB2, ABTB1, SOFU1, ART5, PNPLA2, FGFR2, PLEKHG3, PGLYRP1, PIGZ, LRG1, KCNMB3, SPTA1, IGFBP2, SYNDIG1, TEX30, WDR73, MEAF6, MYH14,
GSTO2, TRIM71, OPRK1, REEP4, APBA1, HNF1B, IL13RA2, GOLIM4, GLUL, GAS2, PIEZO1, ALDH1A2, LNX1, CYP4A22, PHOSPHO2, XK, KLC2, CD151, PEG3, GIT2, JSRP1, SLC35H1, CTF1, ADAM32, MCRIP2,
NR1I2, PKIB, SFTPD, CHODL, CEP152, G6PD, RAB3IL1, CYP4F22, ACY1, TTC12, ASPA, CSRP1, MDK, OLIG3, DAB2, SH3BGRL, MPP4, TTLL7, PRR29, PIM3, ACHE, YARS1, C2CD4A, NUPR2, RAD51D,
POP7, HECW1, HCN2, PRKAA2, CCL28, FN1, CER1, BBS2, DOCK11, ALDH18A1, PDCD2, PLCZ1, SSTR3, PTAFR, SERPINH1, ICAM4, FRMD4B, FGB, SH2B2, RAD21, G6PC3, ZIC4, IL33R, PAFAH1B1, TFAP2C,
SHD, PMP22, LAT, CALML5, FMOD, MSR1, BMP6, OCA2, USP54, NUAK2, CLIC6, SELE, TEX13A, C3, ERICH6B, STOML3, LIMD1, PIGM, ARMC7, CHCHD5, FOXR2, CD46, ERBB2, TCERG1, MEX3A,
GP2, MRPL54, PGCKA1, ST8SIA4, GFI1B, SEMA3F, ATP4A, GOLT1A, TBX15, MYO1F, MARCHF2, ECI2, TTBK2, SMIM19, KIF22, ATP11A, CHRM2, CENPF, CSTB, SLC16A14, AASDH, LEPR, POU2AF1, FNDC3A, MRPL39,
HSD17B12, SLC43A1, SLC12A8, CCR8, CDIN1, CEP164, PDK3, PEPD, AIRIM, NPBWR1, HSPA12B, SP1, MAD2L1BP, ATP13A4, MACROD1, INKA1, TEKT4, GTSF1, CD28, LUZP2, HSPB6
